Transcription factor: ZNF154 (zinc finger protein 154)
Species: Homo sapiens
Database: ChEA3 tissue library, breast
Content: genes co-expressed with the factor in samples of this tissue

Co-expressed genes (300):
CHST12, ZNF506, ZNF383, RPS6KA5, ZNF793, CA5A, C2orf92, SLC35E3, GABPB2, ZNF677, CYB5R5, AGO3, MORN3, ZNF891, GTF2IRD2, MPV17L, TMEM236, MTRFR, ZNF674, CYP3A5, RP11-111M22.2, SMAD2, HELB, ACOT11, KLRD1,
LRRC57, SLFN12L, ZNF665, SLC7A14, ZNF562, PPP5D1P, MTO1, CFLAR, AP4S1, ORAI2, GALR1, C2orf81, CCDC30, DRAXIN, ZNF264, ZNF844, ATXN3, NOPCHAP1, ASPA, AC156455.2, ZNF549, HINFP, WTIP, ZNF445, ZNF713,
NIBAN3, ODF2L, OLA1P3, ZNF850, MCF2L2, ZNF471, ZNF554, GTF2IP7, ASB3, INO80C, SAG, CCDC180, HYKK, FGF13, TOGARAM2, NPFFR1, CRYBB2P1, ZNF667, SLC4A5, RPAP2, SULT1B1, WDR31, RASEF, RAD51D, TMEM212,
KIR3DX1, OPA3, RP11-169L17.3, SCLY, ZNF70, TRMT9B, HLA-DQA1, ZNF483, NANOG, CROCCP3, ZNF774, TCAF2, PSPN, ZNF605, INTU, CSPG4P12, RNF125, CACNB4, ZFP14, ALG11, GPR82, ZNF556, ABRAXAS1, PLCXD1, C5AR2,
SNX29P2, ZKSCAN3, MIPOL1, ZNF8, CHST6, ZNF430, DNAL1, CNKSR3, ZNF440, SLC25A16, ZNF765, KCNA7, ZNF829, TCEANC2, ANKRD36BP2, LRIG2, ADCY2, RP11-307A17.2, XPNPEP3, CCDC144A, SCAI, MYLK3, KCTD19, SCN3B, KPNA5,
DDX25, PCDHB1, CCDC38, THAP6, AGBL4, TMEM192, FBXO48, NPHP1, ZNF37BP, GPALPP1, HAP1, UNC80, ZNF280D, FRK, RP11-10O17.1, CCDC122, LHFPL5, NKAP, TRIM73, TMEM116, TCF23, DAPK2, DPY19L2P2, ZNF519, CNR2,
PLEKHA5, MSH5, CCDC125, APOL4, SCAND2P, ACBD7, CFAP69, AC007040.11, CA5B, IDO2, CHRNA7, ADAMTSL3, NOS1, ABHD18, RP11-455G16.1, RP11-153M7.3, WDPCP, MPLKIP, ZNF766, TBC1D32, RP11-58E21.1, ADAM32, ASTN2, RILPL2, YIPF4,
BLOC1S6, ZNF225, LRRC36, MAPKAPK5, TLCD2, TVP23C, RILPL1, LRRC2, ARL17B, TMEM45A, ATP10B, PEAK1, MAS1, ALG14, ZNF283, PATE4, ANKRD45, KCNMB1, MORC4, OPRD1, DMAC2L, TMEM266, MS4A10, DCDC1, CFAP92,
MBD5, ZNF19, SMIM31, C8orf34, FAM228B, HEMK1, ZNF347, CLN5, C4orf36, GYG2P1, FAM153B, CDKL5, ZNF546, GSG1, FCRL5, NPAP1, SLC36A2, SZT2, CRX, EFCAB11, NQO2, HTN1, ORC4, SPATA6L, RP11-308D16.2,
ZNF396, EYS, FTO, ZBTB25, KIF6, SLC27A5, STK33, C3orf62, C4BPB, ZNF429, IGSF6, FAM241A, PCDHA4, CCR4, ZNF670-ZNF695, PARP15, ABHD1, SIGLEC8, CYB5R4, PAAF1, ZNF716, ZNF568, ZNF493, AGBL1, LINC02210,
MOGAT3, RP11-44F14.1, ZSCAN30, RP11-74M13.4, TCTN1, ZNF385C, SLC14A2, CTCFL, PKD1L2, ZNF439, ARHGAP28, SPEF2, RP5-1000K24.2, HSD17B2, PROSER3, ATP9B, C15orf40, SSBP2, FBXO15, LRP2BP, CACNA1A, ATP6V0A2, ZNF814, CFAP221, ZNF611,
PCBD2, HLA-L, RP11-252A24.2, C12orf76, L3MBTL1, CRPPA, RP11-15G8.1, UNC13C, BCO2, CTD-2311M21.2, POLR1HASP, LRCH3, SLC26A8, DNAI4, TMEM67, TIGD1, TSPAN10, ZNF500, AL023806.1, ZNF99, LYRM7, RP1-296G17.3, STARD9, GEMIN6, TYW5
